Urethane
Homo sapiens, Harmonizome dataset CTD Gene-Chemical Interactions

A carbamate ester obtained by the formal condensation of ethanol with carbamic acid. It has been found in alcoholic beverages. (Chemical Entities of Biological Interest Ontology, CHEBI_17967)

Link: http://ctdbase.org/detail.go?type=chem&acc=D014520
Set type: chemical
Association: gene-chemical associations by manual literature curation
Measurement: association by literature curation

Genes (60):
RELA ORM2 ELAVL1 MAPK1 SUV39H1 IL1B CDK4 TEP1 NFKB1 FASN PCNA IL2 PTGS2 IL1A TH IL6 GRIN1 TAC1 IFNG CHRNB2 GRIA2 GABRA1 CYP2E1 MAP3K1 RAF1
GJB1 TGFB1 GJA3 TERT CASP12 CAT GRIA1 MKI67 FOS GRIN2A FGF2 HNRNPA2B1 FOXM1 PTGS1 CHRNA4 VEGFA ODC1 CSF2 POMC GABRG2 GABRB2 MLH1 EZH2 CDKN2A MMP10
GJB2 KRAS CCND1 GAST HRAS TERC STAT3 MAPK3 EHMT2 MPO
